# inositol tetrakisphosphate 6-kinase activity (GO:0000825)

Organism: Mus musculus
Source: miEAA, GO Annotations indirect mature

microRNAs (16):
mmu-miR-23a-3p, mmu-miR-3097-3p, mmu-miR-466f-3p, mmu-miR-717, mmu-miR-878-3p, mmu-miR-467f, mmu-miR-181a-5p, mmu-miR-340-5p, mmu-miR-181b-5p, mmu-miR-871-5p, mmu-miR-23b-3p, mmu-miR-181c-5p, mmu-miR-3093-5p, mmu-miR-466q, mmu-miR-181d-5p, mmu-miR-669c-3p
